Organism: Schizosaccharomyces pombe
Source: PomBase single-locus phenotype annotations

Genes whose perturbation gives this phenotype (1):
- rep1 (MBF transcription factor activator Rep1): rep1delta (deletion, transcript expression level) PMID:17927811

Phenotype: increased level of nitrogen starvation gene mRNA during meiotic cell cycle
A cell phenotype in which the amount of one or more RNAs that are normally expressed during nitrogen starvation measured in a cell is higher than normal (i.e. higher than observed in wild-type cells) during the meiotic cell cycle.
Identifier: FYPO:0005125
Synonyms: increased level of cellular response to nitrogen starvation gene mRNA during meiotic cell cycle; increased level of nitrogen depletion gene mRNA during meiotic cell cycle; increased level of nitrogen deprivation gene mRNA during meiotic cell cycle; increased level of nitrogen starvation gene RNA during meiotic cell cycle; increased level of nitrogen starvation gene transcripts during meiotic cell cycle
Parent terms: is a increased RNA level during meiotic cell cycle
